# postmenopausal

Organism: Homo sapiens
Source: Harmonizome dataset GeneRIF Biological Term Annotations
Set type: biological term
Association: gene-biological term associations from literature-supported statements describing functions of genes
Measurement: association by literature curation

Genes (249):
ABCA1 ABCG2 ACACB ACE ACP5 ACSM3 ACVR2B ADGRV1 ADH1C ADIPOQ ADIPOR1 ADIPOR2 ADRB2 ADRB3 AKT1 ALOX15 ALPL AMH APOA4 APOB APOE AQP9 AR BAD BAX
BCL2 BCL2L1 BGLAP BMP2 BMP4 BRAF BRCA1 BRCA2 C3 CAPN10 CASR CAT CCL2 CCND1 CCR2 CCR5 CD14 CD200 CD36 CD44 CD47 CDH5 CDX2 CER1 CETP
CGA CHEK2 CLCN7 CLOCK CNR1 CNR2 COL1A1 COL1A2 COL3A1 COMT CRP CTSK CX3CR1 CYP11A1 CYP17A1 CYP19A1 CYP1A2 CYP1B1 CYP2C19 CYP2D6 CYP2R1 CYP7A1 DIO2 DKK1 EDN1
EGFR EIF3A ELN ENPEP ERBB2 ERBB3 ERBB4 ESR1 ESR2 ESRRA ESRRG F2R F7 FABP4 FAS FASN FDPS FGF23 FGFR2 FLT3 FRZB FSHR FST FSTL3 FTO
GAL GALNT3 GC GH1 GHRL GNRH1 GNRH2 GSTA1 GSTM1 GSTO1 GSTP1 GSTT1 HFE HGF HP HSD11B1 HSD11B2 HSD17B1 HSPA4 HSPD1 HTR2A ICAM1 IGF1 IGF1R IGFBP3
IL10 IL1A IL1B IL36A IL6 IL7 INHBA INHBB IRF1 ITGA1 ITGB2 ITGB3 JAG1 KL KLK3 LCT LEP LEPQTL1 LEPR LHCGR LIPC LPAR2 LPL LRP5 MAOA
MATN3 MBL2 MDM2 MFN2 MGP MIR10A MIR126 MIR503 MKI67 MMP1 MMP2 MMP9 MPO MSTN MTHFD1 MTHFR MTOR MTR MTRR MUC1 MUC16 MX1 NAMPT NAT2 NCOA3
NEWENTRY NFE2L2 NOS2 NOS3 NPAS2 NPPB NPY NR1I2 NR5A2 OGG1 OSCAR P2RX7 P2RY6 PAGR1 PAK1 PDYN PGR PLA2G7 PLCL1 PON1 POSTN PPARG PRKCD PTGS2 PTH
PTHLH PTN PTPRC PTTG1 PYY RBP4 RETN RORA RUNX2 SELE SERPINE1 SFRP4 SHBG SLC6A4 SLCO1B1 SLPI SMAD2 SMAD6 SMUG1 SOD1 SOD2 SOST SPARC SRD5A1 STAT1
STS SULT1A1 SULT2A1 TAC3 TCL1A TFPI TGFB1 THRA TLR2 TLR4 TNF TNFRSF11A TNFRSF11B TNFRSF1B TNFSF11 TNXB TP53 UGT2B17 VDR VEGFA WFIKKN2 WNT10B XRCC1 ZBTB40
